beta-mannosidase activity
Rattus norvegicus, Gene Ontology annotations

Catalysis of the hydrolysis of terminal, non-reducing beta-D-mannose residues in beta-D-mannosides.

Identifier: GO:0004567
Parent terms: is a mannosidase activity
Aspect: molecular function
Evidence codes: IBA biological aspect of ancestor; IDA direct assay; IEA electronic annotation; ISO sequence orthology; ISS sequence or structural similarity

Genes annotated directly (1):
- Manba (mannosidase beta): enables, IDA PMID:8702598; IEA; ISS; IBA; 1 more
